Organism: Rattus norvegicus
Source: Rat Genome Database disease ontology annotations
Evidence codes: ISO sequence orthology

Genes annotated directly (1):
- Smad9 (SMAD family member 9): ISO from OMIM; ISO from ClinVar PMID:16199547

Disease: primary pulmonary hypertension 2
Identifier: DOID:9003493
Synonyms: PPH2; Primary Pulmonary Hypertension, 2; SMAD9-RELATED CONDITION
Parent terms: is a primary pulmonary hypertension
